# Epithelial basement membrane corneal dystrophy

Organism: Homo sapiens
Source: Enrichr library Rare Diseases AutoRIF ARCHS4 Predictions
Set type: genes associated with a disease
Resource: https://amp.pharm.mssm.edu/geneshot/

Genes (200):
TANC1, SLC4A2, MYOC, LRP5, JAG2, HSPG2, KIRREL1, LMNA, NFE2L1, LAMA5, IFFO2, ZC3H7B, ARHGEF17, ITGB5, RANGAP1, TMEM63B, EIF4G1, GPC1, CTNNA1, APP, AHNAK2, NPLOC4, ARHGEF5, SKI, SDC1,
ITGA3, CEP170B, CAPN1, TNRC18, GTF3C1, PTPRM, FGF10, NUMA1, MICALL1, GBF1, HDLBP, NIBAN2, LCNL1, CHPF2, SLC4A11, DAG1, SACK1G, EPS8L2, PTK7, ADAM15, PKD1P1, SLC12A4, PACSIN3, TEAD1, TNS4,
KRT16P6, LAMB3, DSP, ERF, ITGB1, DVL3, GANAB, AKT1, SFN, BCAR1, PLXNA1, PERP, GALNT2, FKBP10, CDC42BPG, ACTN4, SEC16A, ITPR3, MGARP, LAMB2, RAI1, PHRF1, TBC1D9B, RP11-958N24.1, KIF13A,
SNX33, SHC1, NFIC, CD151, LAMC1, MYO1C, MGAT4B, ZDHHC5, CAPNS1, ITGB6, SLC20A2, ANXA8L1, INPPL1, GIPC1, CTNND1, COL5A1, SH3PXD2A, LIMA1, UPF1, PARVA, EVC, ABL1, IRF6, PTPN23, FLNA,
SERINC2, DVL1, LRP10, BCL9L, BMP1, GJB3, NCOR2, AMOTL1, ALS2CL, CHPF, ACTN1, SH3BP4, CDC42BPB, EHD2, SMTN, KIF1C, MYH9, CLTB, DNM2, TMEM259, SCAF1, FLNB, SUPT6H, SEC61A1, MAP4,
CRIM1, RARG, PIEZO1, PCNX3, SPINT1, PTPRK, EPHB4, COL4A4, LAD1, AC079776.4, CDC42EP1, PLOD1, DSC3, SACK1H, NHSL3, JUP, COL12A1, SORBS3, RRBP1, SCRIB, SLC9A1, ATN1, FLII, COL16A1, GCN1,
CLUH, SEMA3F, MXRA8, CNOT12, AP3D1, INTS1, SERPINH1, MAP3K6, LTBP2, ANKRD52, PKP3, TRIO, FN1, MOGS, PLCB3, DOCK6, IRS1, TINAGL1, NDST1, COL7A1, ARHGAP35, MYO1B, LTBP3, INF2, TRIM29,
RPS6KA4, RAB11FIP5, PRR12, PTPN14, AGRN, RHBDF1, SIN3B, ZSWIM8, CA12, PLEC, DOCK1, LAMB1, PLEKHG5, CAPN2, DAB2IP, CDH3, MYOF, MPRIP, PLXNB2, GJB5, ADGRF4, MINK1, TAOK2, PRRC2A, MRC2
